Gene set: LINC02320
Species: Homo sapiens
Database: Enrichr library lncHUB lncRNA Co-Expression
Set type: genes whose expression correlates most with the named gene across public RNA-seq samples
Resource: https://amp.pharm.mssm.edu/lnchub/

Genes (100):
- GPA33 (glycoprotein A33)
- SMAGP (small cell adhesion glycoprotein)
- POF1B (POF1B actin binding protein)
- PKP2 (plakophilin 2)
- RUBCNL (rubicon like autophagy enhancer)
- BCL2L15 (BCL2 like 15)
- CLRN3 (clarin 3)
- GPX2 (glutathione peroxidase 2)
- LGALS4 (galectin 4)
- CDX2 (caudal type homeobox 2)
- NOX1 (NADPH oxidase 1)
- CCL24 (C-C motif chemokine ligand 24)
- ANKRD40CL (ANKRD40 C-terminal like)
- CLDN7 (claudin 7)
- MISP (mitotic spindle positioning)
- PPP1R14D (protein phosphatase 1 regulatory inhibitor subunit 14D)
- PLS1 (plastin 1)
- ZNF511 (zinc finger protein 511)
- LHFPL5 (LHFPL tetraspan subfamily member 5)
- MUC13 (mucin 13, cell surface associated)
- EPHB2 (EPH receptor B2)
- C5orf52 (chromosome 5 open reading frame 52)
- ASCL2 (achaete-scute family bHLH transcription factor 2)
- SACK1E (scaffolding CK1 anchoring protein E)
- ATP2C2 (ATPase secretory pathway Ca2+ transporting 2)
- PRELID2 (PRELI domain containing 2)
- LGALS3 (galectin 3)
- CASP6 (caspase 6)
- MNX1 (motor neuron and pancreas homeobox 1)
- BCL2L14 (BCL2 like 14)
- TRIM15 (tripartite motif containing 15)
- COX19 (cytochrome c oxidase assembly factor COX19)
- MYO7B (myosin VIIB)
- APOBEC1 (apolipoprotein B mRNA editing enzyme catalytic subunit 1)
- CALML4 (calmodulin like 4)
- FUT3 (fucosyltransferase 3 (Lewis blood group))
- GMDS (GDP-mannose 4,6-dehydratase)
- HEPH (hephaestin)
- SLC12A2 (solute carrier family 12 member 2)
- SLC26A6 (solute carrier family 26 member 6)
- EFNA2 (ephrin A2)
- PHGR1 (proline, histidine and glycine rich 1)
- CDX1 (caudal type homeobox 1)
- TRABD2A (TraB domain containing 2A)
- ADAP1 (ArfGAP with dual PH domains 1)
- SLCO4A1 (solute carrier organic anion transporter family member 4A1)
- NOXO1 (NADPH oxidase organizer 1)
- ETHE1 (ETHE1 persulfide dioxygenase)
- POC1B (POC1 centriolar protein B)
- TSPAN8 (tetraspanin 8)
- TMEM54 (transmembrane protein 54)
- SRPK1 (SRSF protein kinase 1)
- SMIM33 (small integral membrane protein 33)
- ATOH1 (atonal bHLH transcription factor 1)
- PREP (prolyl endopeptidase)
- GPR35 (G protein-coupled receptor 35)
- CDH17 (cadherin 17)
- IL22RA1 (interleukin 22 receptor subunit alpha 1)
- TAS2R38 (taste 2 receptor member 38)
- CDCA7 (cell division cycle associated 7)
- EPS8L3 (EPS8 signaling adaptor L3)
- TOR4A (torsin family 4 member A)
- ETS2 (ETS proto-oncogene 2, transcription factor)
- PDSS1 (decaprenyl diphosphate synthase subunit 1)
- GUCY2C (guanylate cyclase 2C)
- ATP10B (ATPase phospholipid transporting 10B (putative))
- ANO9 (anoctamin 9)
- VIL1 (villin 1)
- ZNF575 (zinc finger protein 575)
- PPA1 (inorganic pyrophosphatase 1)
- CEACAM5 (CEA cell adhesion molecule 5)
- NEK3 (NIMA related kinase 3)
- SPMIP10 (sperm microtubule inner protein 10)
- SPINK4 (serine peptidase inhibitor Kazal type 4)
- HOXB9 (homeobox B9)
- R3HDML (R3H domain containing like)
- MST1R (macrophage stimulating 1 receptor)
- ANKS4B (ankyrin repeat and sterile alpha motif domain containing 4B)
- B3GNT3 (UDP-GlcNAc:betaGal beta-1,3-N-acetylglucosaminyltransferase 3)
- FAM3D (FAM3 metabolism regulating signaling molecule D)
- ACSL5 (acyl-CoA synthetase long chain family member 5)
- FERMT1 (FERM domain containing kindlin 1)
- GSKIP (GSK3B interacting protein)
- DGKQ (diacylglycerol kinase theta)
- MUC2 (mucin 2, oligomeric mucus/gel-forming)
- SPIRE2 (spire type actin nucleation factor 2)
- CDK8 (cyclin dependent kinase 8)
- LRRIQ4 (leucine rich repeats and IQ motif containing 4)
- NFE2L3 (NFE2 like bZIP transcription factor 3)
- CLIC1 (CLIC family member 1)
- FFAR4 (free fatty acid receptor 4)
- CAPN10 (calpain 10)
- XK (X-linked Kx blood group antigen, Kell and VPS13A binding protein)
- SLC35E4 (solute carrier family 35 member E4)
- EPCAM (epithelial cell adhesion molecule)
- STAMBPL1 (STAM binding protein like 1)
- ABHD17C (abhydrolase domain containing 17C, depalmitoylase)
- RNF43 (ring finger protein 43)
- ST6GALNAC1 (ST6 N-acetylgalactosaminide alpha-2,6-sialyltransferase 1)
- FUT5 (fucosyltransferase 5)
